StemCell_Li05_279genes
Homo sapiens, GeneSigDB

Table S5. Genes induced by Myc that are annotated by EASE analysis as having a role in mitochondrial structure and function

Tissue: Stem Cell
Study organism: Human
Platform: affy_U133Plus2
Source paper: PMID 15988031, TableS51

Genes (162):
TIMM8B, HSPE1, NUP214, NDUFS6, CYCS, FASN, MRPS15, NDUFS1, TIMM13, MRPL42, MRPS22, MRPS17, AKAP1, TSN, MRPL45, ABCB10, MRPS26, TOMM34, DLAT, HSPD1, PPP2R1B, COX11, TIMM10, GLDC, HK2,
MRPL1, TOMM7, MIPEP, BCS1L, VARS2, MRPL47, GMPS, UQCRC1, NDUFA8, MGST1, SLC25A13, COG8, PMPCA, TOMM40, COQ3, PDHA1, ME2, MRPL50, ENDOG, MRPS18B, GCAT, AK3, GRPEL1, MRPL46, AFG3L2,
ATP5MC1, MRPS34, WDR3, OAT, LARS2, MRPS25, MRPS12, VDAC3, POLRMT, SLC25A4, MMAB, MRPS2, TIMM44, SOD2, PEMT, ATP5MC3, FH, NUP155, MLLT10, TIMM23, AMD1, ATP5MJ, TSFM, GLS, PRDX3,
DUT, LIAS, NLN, MRPL37, VDAC1, AK2, SUCLG2, MRPS30, MSH6, MTHFD2, MTIF2, TOP1MT, UQCRB, MRPL23, GLRX2, FEN1, TIMM22, PUS1, NUDT15, NDUFB7, NDUFB6, MRPS35, SLC25A19, SFXN1, GCSH,
NUDT1, MRPL13, C1QBP, NDUFAB1, UNG, MRPL34, MRPS28, ACAT1, TOMM22, RNASEH1, PPIF, MTHFD1, TUFM, PMS1, SLC25A17, ALDH5A1, DHODH, GOT2, CYC1, SCO1, TIMM17A, MRPL39, TRAP1, IDH3B, WARS2,
GLUL, TOMM20, BCKDHB, CLPP, CRY1, PHB1, SHMT2, TIMM8A, SEPHS1, MRPL18, SUPV3L1, MRPS27, ATPAF1, MRPL19, NDUFS7, TFAM, MRPL36, SLC25A10, SSBP1, PCCB, MRPL32, MYCBP, GRPEL2, SDHB, NDUFS5,
MCCC2, GLUD2, ABCE1, ODC1, ABCF2, MDH2, MSH2, TOMM70, MRPL11, ALDH1B1, MRPS23, MRPL3
